PD226021
Homo sapiens, Probes & Drugs

Targets (6):
- ALDH1A1 (aldehyde dehydrogenase 1 family member A1): biochemical pActivity 6.1
- CDK4 (cyclin dependent kinase 4): biochemical pActivity 4.81
- CDK6 (cyclin dependent kinase 6): biochemical pActivity 6.28
- KCNH2 (potassium voltage-gated channel subfamily H member 2): biochemical pActivity 5.45
- MAPT (microtubule associated protein tau): biochemical pActivity 5.05
- RORC (RAR related orphan receptor C): biochemical pActivity 4.82
